external genitalia morphogenesis
Canis lupus familiaris, Gene Ontology annotations

The process in which the anatomical structures of the external genitalia are generated and organized. The external genitalia are the outer sex organs, such as the penis or vulva in mammals.

Identifier: GO:0035261
Parent terms: is a genitalia morphogenesis
Aspect: biological process
Evidence codes: IEA electronic annotation

Genes annotated directly (1):
- NIPBL (NIPBL cohesin loading factor): involved in, IEA
